Organism: Arabidopsis thaliana
Source: Gene Ontology annotations
Aspect: biological process
Evidence codes: IPI physical interaction

Genes annotated directly (1):
- CPN20 (chaperonin 20): involved in, IPI with UniProtKB:P29197 PMID:23783410

GO term: protein heterotetramerization
The formation of a protein heterotetramer, a macromolecular structure consisting of four noncovalently associated subunits, of which not all are identical.
Identifier: GO:0051290
Synonyms: protein heterotetramer assembly; protein heterotetramer biosynthesis; protein heterotetramer biosynthetic process; protein heterotetramer formation
Parent terms: is a protein tetramerization; is a protein heterooligomerization
